Structure: SM1L.a
Species: Caenorhabditis elegans
Database: WormBase anatomy annotations
Description: post-embryonic cell of pedigree SM1L.a
Identifier: WBbt:0007284
Parent terms: is a post-embryonic cell

Genes expressed here (1):
- dig-1 (Mesocentin): WBPaper00028377
